Organism: Homo sapiens
Source: ChEA3 tissue library, lymphatic
Content: genes co-expressed with the factor in samples of this tissue

Co-expressed genes (300):
ALG10 IFT38 TPTE2P5 SULT1A3 PLA2G15 ZNF705A PDP2 OAZ3 SRP54-AS1 RP11-848P1.9 TBC1D14 NUDT3 TIRAP AC023908.1 FBXL13 GLUD1P3 PTCHD3P1 ANKRD20A3P ALKBH6 EMG1 MKRN3 SLX1B NKX6-2 GJA9 CEP164P1
CYP4F29P CMTM2 RP11-295P9.13 NOL10 GAN SCAMP1 PARG PDPK1 RP11-834C11.7 SCN9A NKAPP1 SYNJ2BP-COX16 SHF SMIM10L2A CYP4A26P RP11-307F22.2 NUDT7 CST13P RP11-43F13.1 AP005242.1 BPI RNASE11 NUPR2 CXorf51B RP11-402G3.3
H2BC1 RNY4P13 GS1-124K5.8 MRPL36 HSFY2 ZBTB45P1 XX-FW81066F1.2 MRPL35P3 TSSK1B SMURF2P1 SMIM2 C16orf82 CATSPERZ TUBA3C CD99P1 C11orf97 TRPC5OS SUGT1P1 RP11-262H14.11 PDPR RP11-392E22.5 RP5-937E21.8 RP11-343C2.9 RP11-407P15.1 RP11-382B18.5
AC005779.2 TRGV1 PPP1R2B DEFB109D RP11-505K9.4 PFN1P3 GS1-114I9.3 ATG101 STRIP1 RP11-690I21.3 CTB-161M19.2 GS1-259H13.13 ADAM7 RPS21P4 RP11-763B22.3 BMS1P7 GLUD1P2 GPR79P RP11-756A22.7 RP11-402G3.5 ANKRD18CP PDZK1P1 RP11-123K3.4 TPTE AC009120.3
CTD-2666L21.1 ULK4P2 POLDIP2 RP11-23J9.6 PTEN BMS1P4 NBPF5P CDIPTOSP PPP1R2 HAPSTR1 PPP1R2P1 RP11-111F5.5 CCDC196 RP3-511B24.5 MRPS31P5 RP11-73B2.6 RP11-27I1.4 CENPBD1P RP11-303G3.6 RP11-343C2.7 AC004381.8 RP11-84A14.6 CH17-270A2.2 RP1-172N19.1 CTD-2313N18.7
RP11-1223D19.1 PFN1P4 PGBD4P3 PRPF18 RP11-141C7.2 GOLGA8M ALX3 TMEM102 E2F4 AC096579.13 AC010547.9 RP11-453E17.3 HCG27 CTD-2547E10.6 RP11-291L22.9 ZC3H10 RP1-283E3.4 AC016582.2 RP13-33H18.1 UBE2Q2P2 CSPG4P11 ENPP7P1 ESRRAP2 MIPEPP3 RP3-465N24.5
ZNF322 RXYLT1 RP11-23J9.7 FAM236A PDXDC2P TRIM26BP GCSHP3 RP11-574E24.3 ALG1L2 TUBA3E ABHD16A ZNF518A DEFB109B CASP8AP2 RPL23AP53 UCHL3 HCG22 VPS11 UNC119B RP11-885B4.2 RP1-37E16.12 RP11-128B16.5 INHCAP XXBAC-BPG32J3.20 LA16C-306E5.2
TDH GS1-600G8.4 POLR1HASP FIGNL2 THTPA OR5BK1P NBPF1 RP11-322N21.2 CFAP99 AC007875.2 TAS2R1 CH17-478G19.2 RP1-302G2.5 RP11-55J15.2 CCDC150P1 RBBP4P2 RP11-50E11.2 PKD1L3 CCDC179 AC000095.12 FAM238A WASHC2EP CSPG4P5 SHQ1 OR7E47P
BMS1P3 RFX4 FUT4 ST3GAL1P1 AC068279.3 AF011889.5 RP11-104G3.2 RP11-795F19.5 ATE1OSP CT83 RP4-614O4.11 PSPC1P1 RP11-249L12.1 ANKRD20A5P CH17-385C13.2 RPL23AP87 TSTD3P NR2E3 LINC00674 DCP1A RP11-77K12.5 OR5AH1P PFN1P6 RP11-574K11.31 RP11-6B6.3
NOS2P2 WASHC2FP SUZ12P1 RP11-369J21.13 GNRHR C6orf47 OGFOD2 HMGB3P20 TTC36 RP11-458D21.5 JRK SLC30A5 PAIP2 VMA12 MRPS31P4 RP11-69H7.2 RP11-403I13.9 ARMH4 AC130709.1 AC093642.5 CSPG4P10 LRRC7 WASHC2A RP11-403I13.4 AC213203.1
NOL12 OVCA2 RP4-533D7.3 ZNF710 IFT70B SPEM1 PRM2 ADAM20P1 OR2C3 RP3-461F17.3 SPNS1 SERGEF CTD-2116N17.1 RP11-108M9.5 ADRB3 LMLN PFN1P8 RP11-206L10.8 AC010980.2 RP11-15H20.8 SRA1 IMPA1P1 CPT2 SULT1A2 PARP4P3
AC092835.2 HAUS5 RP11-346J10.2 PARGP1 FAM187A BMS1P2 RP11-475I24.9 RP11-192I24.1 RPL23AP34 CCDC200 RP13-210D15.9 PDXDC1 GPN1 AC007272.3 SEPTIN14P19 AC087499.9 BBOF1 NSFL1C SLC68A1 RP11-1223D19.2 KCNJ13 ZNF550 CCDC192 RP13-644M16.4 LRRC37BP1

Transcription factor: ZNF57 (zinc finger protein 57)
